Organism: Mus musculus
Source: MSigDB 2026.2.Mm, Mammalian Phenotype Ontology

Members (655):
Abl1, Acp2, Actr5, Adam10, Adamts20, Add1, Adgb, Adgra2, Adgrg1, Afdn, Ago2, Ahi1, Ak7, Ak8, Alg10, Ambra1, Ankmy2, Apaf1, Apc, Aph1a, Apob, Arb2a, Arhgap11a, Arhgap35, Arhgef15,
Arid1b, Arl5c, Arl6, Arx, Asah1, Ascl1, Aspm, Ass1, Astn1, Atoh1, Atp1b3, Atxn1l, B3glct, B4galt2, B4gat1, B9d1, Bag6, Bbs1, Bcas3, Bcor, Bdnf, Bhlha9, Bicd2, Bloc1s2, Bmp4,
Braf, Brca1, Brd2, Btaf1, C2cd3, Cab39, Cabp4, Cacna1a, Cacna2d2, Cadps2, Camsap1, Casp3, Casp9, Cc2d2a, Ccdc39, Ccdc40, Ccdc65, Ccdc85c, Ccdc88a, Cckar, Ccnd2, Ccnf, Ccno, Cdh2, Cdk13,
Cdk5, Cdk5r1, Cdk5rap2, Cdon, Celsr1, Celsr3, Cend1, Cep135, Cep164, Cep290, Cep55, Cep63, Cers1, Cetn2, Cfap206, Cfap43, Cfap45, Cfap52, Cfap53, Cfap54, Cfap57, Cfap70, Chchd1, Chd7, Chmp1a,
Chn2, Chrd, Chsy1, Chtop, Cilk1, Clxn, Cnnm2, Cnpy4, Cntf, Col10a1, Col18a1, Col2a1, Colec12, Commd1, Coq6, Coq7, Creld1, Cripto, Crkl, Csf1r, Csnk2a1, Ctbp2, Ctnna2, Ctnnal1, Ctnnb1,
Ctnnbip1, Ctu1, Cwh43, Cxcl12, Cxcr2, Cxcr4, Cycs, Cyp26a1, Dab1, Dctn5, Dcx, Dennd1a, Det1, Dhcr7, Dhx35, Disp1, Dlc1, Dlg3, Dlg5, Dll1, Dlx2, Dlx5, Dlx6, Dmrta2, Dnaaf11,
Dnaaf2, Dnaaf3, Dnaaf4, Dnaaf5, Dnah5, Dnai1, Dnai3, Dnali1, Dner, Dnm2, Dpcd, Drc1, Drd2, Dscam, Dsp, Dync1h1, Dync2h1, Dync2i1, Dync2li1, E2f5, Egfl8, Egfr, Egr1, Egr2, Eloa,
Elp1, Elp2, Emg1, Eml1, Emsy, Emx2, En1, En2, Enpp2, Ephb4, Erbb3, Etv6, F3, Faf2, Fat1, Fbln1, Fbxl3, Fbxo41, Fbxo45, Fbxw18, Fbxw7, Fezf1, Fezf2, Fgf15, Fgf8,
Fgfrl1, Fhod3, Fign, Fkrp, Folr1, Foxc1, Foxg1, Foxh1, Foxj1, Foxo1, Foxp2, Foxp4, Foxq1, Frem2, Frs2, Fuz, Fzd9, Galc, Galt, Gas1, Gas2l2, Gas8, Gbx2, Gdf6, Gdf7,
Gfap, Gldc, Gli2, Gli3, Glmn, Gm42742, Gmnc, Gnb1, Gnb1l, Gnl1, Gnpat, Golga1, Got2, Gpr37l1, Gpt2, Grhl2, Grhl3, Grid2, Gsx2, Gtf2i, Gtf2ird1, Gxylt1, H13, H2-Oa, Hacd2,
Hand1, Hes1, Hesx1, Hgs, Hhat, Hhex, Hibch, Hic1, Hira, Hnrnpa3, Hnrnph2, Hoatz, Hoxa1, Hoxa2, Hoxb1, Hoxb2, Hsd17b2, Hsd17b7, Hspa5, Htt, Hydin, Id2, Id4, Ift172, Ift43,
Ift52, Ift56, Ift57, Ift88, Igf1r, Il20rb, Il6st, Inpp4a, Ints15, Intu, Ipmk, Ipo9, Itga6, Itgav, Itgb8, Ivl, Jam3, Jhy, Junb, Kat2a, Kat6b, Katnb1, Katnip, Kcna1, Kcng4,
Kcnj6, Kdm6a, Khdrbs1, Kif19a, Kif20b, Kif27, Kif3a, Kif6, Kif7, Kit, Kitl, Kras, L1cam, Lama5, Lamc1, Lbr, Ldb1, Lef1, Lemd2, Lep, Lgi1, Lhx1, Lhx2, Lhx5, Lhx8,
Lipt2, Llgl1, Lmnb2, Lmo4, Lmx1a, Lmx1b, Lrp2, Lrp6, Lrp8, Lrrc56, Lrrcc1, Luzp1, Mafb, Magoh, Manf, Map1b, Mapk7, Mapk8ip3, Marcks, Marcksl1, Marveld1, Mbd1, Mboat7, Mcidas, Mcl1,
Mcph1, Mdh2, Mdk, Mecom, Mecp2, Med1, Met, Mgat1, Mib1, Micu1, Mid1, Mks1, Mlst8, Mns1, Morc2a, Mpv17l2, Msi1, Msl1, Msx1, Msx2, Mtf2, Mtor, Mtx1, Mycn, Myh10,
Myo9a, Myt1l, Naa10, Nampt, Napa, Ncald, Ncoa1, Ncoa6, Ndel1, Ndst1, Ndufaf8, Ndufb5, Nek1, Neurod1, Neurod4, Neurog2, Nf1, Nfia, Nfib, Nfix, Nherf1, Ninj1, Nme5, Nme7, Nodal,
Nog, Nosip, Notch3, Npas3, Npm1, Npy1r, Npy2r, Nr1d1, Nr2e1, Nr4a2, Nr4a3, Nr6a1, Nrp2, Nsmce2, Ntrk2, Numb, Odad2, Odad3, Odad4, Olig2, Olig3, Opa1, Ophn1, Or10a4, Or51e2,
Or55b10, Or8a1b, Otx1, Otx2, Ovol2, Pafah1b1, Pard3, Pax2, Pax3, Pax5, Pax6, Pcdh19, Pcgf1, Pcm1, Pcnp, Pcnt, Pcsk5, Pcsk6, Pdcd6ip, Pdgfra, Pdhb, Pdpk1, Pex2, Pex5, Pfdn1,
Pfdn5, Pgap1, Phgdh, Phip, Pibf1, Piga, Pign, Pigq, Pigu, Pkd1, Pkdcc, Plcb4, Plp1, Plxnb2, Pole2, Pole3, Pole4, Polrmt, Pomgnt1, Pomk, Porcn, Pou1f1, Ppil6, Ppp1r35, Prdm15,
Prmt3, Prok2, Prokr2, Prx, Psen1, Psen2, Psph, Ptbp2, Ptch1, Pten, Ptf1a, Ptpn20, Ptpn6, Pura, Rabgap1, Rad50, Rad9a, Rad9b, Ranbp1, Rapgef2, Rbpj, Rdh10, Reln, Rere, Rest,
Rfx4, Rgl1, Rgma, Rnd3, Rnf111, Rnf31, Rogdi, Rora, Rpgrip1l, Rpl27a, Rpl31, Rps12, Rsph9, Rtp1, Rybp, Sass6, Scn8a, Scrib, Scube1, Sec23a, Sema3f, Serpine2, Sfmbt2, Shh, Six3,
Skor2, Slc17a5, Slc25a18, Slc30a9, Slc35b4, Slc39a4, Slc40a1, Slc7a7, Slk, Slx4, Smad2, Smad5, Smarca1, Smarcb1, Smarcc1, Smg1, Smo, Smurf2, Socs7, Sox11, Sox21, Sox4, Spag17, Spag6l, Spast,
Spef2, Spred1, Sptan1, Sptbn1, Srgap3, Srrm3, Ssbp3, Steep1, Stil, Stk36, Stra6, Sufu, Sun1, Suz12, Synpo, Syt9, Taf12, Tal2, Tbata, Tbr1, Tbx20, Tceanc2, Tcf20, Tcf4, Tcf7l1,
Tcof1, Tctn1, Tctn3, Tdg, Tdo2, Tecr, Tet1, Tfap2a, Tfap2e, Tfg, Tgif1, Thoc2, Thoc6, Thra, Tinf2, Tiprl, Tlr3, Tmed10, Tmem138, Tmem176b, Tmem63c, Tmem67, Tmem94, Tnks, Tom1l2,
Top2b, Tpbg, Trabd2b, Trappc10, Trim71, Trip6, Trp53, Trp53bp2, Trp73, Trpm6, Ttbk2, Ttl, Tuba1a, Tubb2b, Tubb4a, Tubb4b, Tulp3, Twsg1, Ubr5, Uchl5, Uggt1, Ulk4, Unc5c, Uqcc3, Usp18,
Usp22, Vac14, Vangl2, Vav2, Vax1, Vcl, Vegfa, Vldlr, Vps29, Wasf1, Wdfy3, Wdr11, Wdr4, Wdr62, Wnt1, Wnt10b, Xrcc2, Ybx1, Zbtb18, Zbtb20, Zdhhc3, Zfp423, Zfp521, Zic1, Zic2,
Zic3, Zic4, Zic5, Zmym2, Zmynd10

Set: MP_ABNORMAL_BRAIN_DEVELOPMENT
aberrant or incomplete differentiation of the brain
Exact source: MP:0000913
